MOS (MOS proto-oncogene, serine/threonine kinase)
Homo sapiens, PTMsigDB

Category: kinase substrate sites from in vitro kinase-to-phosphosite screens

Substrates and sites (10):
- NTMT1 (N-terminal Xaa-Pro-Lys N-methyltransferase 1): S3
- HSPD1 (heat shock protein family D (Hsp60) member 1): T105
- ATP5F1A (ATP synthase F1 subunit alpha): T64
- ANXA5 (annexin A5): T111
- ACTN4 (actinin alpha 4): S909
- PGK1 (phosphoglycerate kinase 1): S387
- RPS3 (ribosomal protein S3): T242
- EIF3E (eukaryotic translation initiation factor 3 subunit E): S442
- TUBB4B (tubulin beta 4B class IVb): T55
- P4HB (prolyl 4-hydroxylase subunit beta): S88
